# immunodeficiency 73b with defective neutrophil chemotaxis and lymphopenia

Organism: Homo sapiens
Source: Rat Genome Database disease ontology annotations
Evidence codes: IAGP association of genotype and phenotype; ISS sequence or structural similarity

A combined immunodeficiency characterized by onset of recurrent infections in infancy or early childhood and variable immune system abnormalities including B- and T-cell lymphopenia, decreased immunoglobulin subsets, decreased TCR excision circles and dysfunctional T cells, decreased NK cells, neutropenia, and impaired neutrophil chemotaxis that has material basis in heterozygous gain-of-function mutation in the RAC2 gene on chromosome 22q13.1.

Genes annotated directly (1):
- RAC2 (Rac family small GTPase 2): IAGP from ClinVar; IAGP from OMIM; IAGP from ClinVar PMID:25741868; 2 more

Identifier: DOID:0112061
Synonyms: IMD73B; Immunodeficiency 73B
Parent terms: is a autosomal dominant disease; is a combined immunodeficiency
